Relations of Homo sapiens SMYD2 in curated interaction databases, through Pathway Commons

SMYD2 interacts with AHI1 (IntAct) [PMID 17353931]; AKAP11 (IntAct/BioGRID) [PMID 17353931]; AKAP9 (IntAct) [PMID 17353931]; ARL1 (IntAct/BioGRID) [PMID 24981860]; ASPM (IntAct) [PMID 17353931]; AXIN1 (IntAct/BioGRID) [PMID 17353931]; BEX1 (BioGRID) [PMID 33961781]; BEX2 (BioGRID) [PMID 33961781]; BTF3 (IntAct/BioGRID) [PMID 24981860, 32296183]; BTF3L4 (IntAct/BioGRID) [PMID 32296183]; C1orf115 (BioGRID) [PMID 33961781]; CCSER1 (IntAct/BioGRID) [PMID 28514442, 33961781]; CDC37 (IntAct/BioGRID) [PMID 17353931, 24981860]; CELA1 (IntAct/BioGRID) [PMID 28514442, 33961781]; CILK1 (IntAct/BioGRID) [PMID 27173435, 32707033]; CLASP2 (BioGRID) [PMID 17353931]; CMBL (IntAct) [PMID 17353931]; CPSF4 (IntAct/BioGRID) [PMID 28514442, 33961781]; CUL4B (BioGRID) [PMID 24292684]; DIMT1 (IntAct/BioGRID) [PMID 24981860]; EIF4E (IntAct) [PMID 17353931]; EPB41L3 (IntAct/BioGRID) [PMID 17353931, 18065756]; ESR1 (BioGRID) [PMID 24101509]; FOXP3 (IntAct/BioGRID) [PMID 28514442, 33961781]; GEMIN2 (IntAct) [PMID 17353931].
SMYD2 interacts with GFPT1 (IntAct/BioGRID) [PMID 24981860]; GOLGA4 (IntAct/BioGRID) [PMID 26186194, 28514442, 33961781]; GSK3B (IntAct/BioGRID) [PMID 17353931]; GSKIP (IntAct) [PMID 17353931]; H3C13 (BioGRID) [PMID 21678921]; H3C14 (BioGRID) [PMID 21678921]; H3C15 (BioGRID) [PMID 21678921]; HNRNPL (IntAct) [PMID 17353931]; HSP90AA1 (BioGRID) [PMID 18065756, 22028380]; HSPA4L (IntAct/BioGRID) [PMID 24981860]; HUNK (IntAct) [PMID 35914814]; IGF2BP1 (IntAct/BioGRID) [PMID 17353931]; IRAK1 (IntAct/BioGRID) [PMID 24981860]; JPH4 (IntAct/BioGRID) [PMID 28514442]; LARP7 (BioGRID) [PMID 35831314]; MAD2L1 (IntAct/BioGRID) [PMID 24981860]; MORC4 (IntAct/BioGRID) [PMID 24981860]; MOV10 (BioGRID) [PMID 22658674]; MPZL3 (IntAct/BioGRID) [PMID 30021884]; MYH1 (IntAct) [PMID 17353931]; MYH6 (IntAct) [PMID 17353931]; NACA (IntAct/BioGRID) [PMID 24981860]; NCKAP5 (BioGRID) [PMID 33961781]; NPPA (IntAct/BioGRID) [PMID 28514442, 33961781]; NUBP2 (IntAct/BioGRID) [PMID 24981860].
SMYD2 interacts with NXF1 (BioGRID) [PMID 22658674]; PEBP1 (IntAct) [PMID 17353931]; PELO (IntAct/BioGRID) [PMID 24981860]; PPFIA1 (BioGRID) [PMID 35831314]; PRKAA2 (IntAct/BioGRID) [PMID 24981860, 31900314]; PRKAG1 (IntAct/BioGRID) [PMID 24981860]; PRPS2 (IntAct/BioGRID) [PMID 24981860]; PSMD4 (IntAct/BioGRID) [PMID 24981860]; PTGES3 (IntAct/BioGRID) [PMID 17353931, 24981860, 33961781]; RADIL (IntAct) [PMID 17353931]; RB1 (BioGRID) [PMID 20870719]; RPL23A (IntAct) [PMID 17353931]; RPP30 (IntAct/BioGRID) [PMID 24981860]; RPS14 (IntAct) [PMID 17353931]; RPS27L (IntAct/BioGRID) [PMID 24981860]; RPS29 (IntAct/BioGRID) [PMID 24981860]; SF3A1 (IntAct) [PMID 17353931]; SMC4 (IntAct) [PMID 17353931]; SNRPB2 (IntAct) [PMID 17353931]; SNX1 (BioGRID) [PMID 26344197]; SNX11 (IntAct/BioGRID) [PMID 32296183]; STIP1 (IntAct/BioGRID) [PMID 24981860]; SUCLG1 (IntAct/BioGRID) [PMID 24981860]; TP53 (IntAct/DIP/BioGRID/HPRD) [PMID 17108971, 17805299, 18065756, 21782458, 25609649]; TRAF2 (BioGRID) [PMID 34841684].
SMYD2 interacts with TRMT2A (IntAct/BioGRID) [PMID 24981860]; TXNDC9 (IntAct/BioGRID) [PMID 28514442]; VPS26A (IntAct) [PMID 17353931]; ZBTB3 (BioGRID) [PMID 33961781]; ZFC3H1 (IntAct/BioGRID) [PMID 28514442, 33961781]; ZNF408 (IntAct/BioGRID) [PMID 28514442, 33961781]; ZNF512B (IntAct) [PMID 17353931]; ZNG1B (IntAct/BioGRID) [PMID 24981860]; ZXDC (IntAct/BioGRID) [PMID 24981860].